Organism: Homo sapiens
Source: ChEA3 tissue library, urinary
Content: genes co-expressed with the factor in samples of this tissue

Co-expressed genes (300):
KDM6B, AC021021.1, BIN2P1, BIN2P2, NR4A2, RP13-347D8.7, SNRPCP15, FCN1, FAM9A, MYO1G, MTHFD2P5, HMGB1P17, FMNL1, DMRTC1, SP3P, DMRTC1B, DOCK2, RP11-361M4.1, RP11-42D20.1, RBMX2P2, RP11-815I9.5, RP11-330H6.5, RPSAP25, RPL7AP3, RP5-1053E7.3,
CD40LG, CD300E, CYP2D8P, HPRT1P2, API5P1, RP11-344H11.5, RP11-543E8.2, NUS1P4, BMI1P1, RP11-274B18.3, RPS16P8, CLIC1P1, CYP4F9P, ELOCP30, BLOC1S2P1, HNRNPA1P64, RP4-570O12.2, CYCSP1, FOSB, SSX13P, HMGB3P11, HMGN2P40, EIF1P7, RP11-347C18.1, NDUFB4P3,
RPS8P6, RP11-804M7.2, RP11-1180F24.3, TRAV23DV6, AC006445.6, HLA-DRB8, PFN1P11, CTD-2269E23.2, SDAD1P2, RPL23AP37, RP11-758G22.1, RP11-252C24.2, AC104076.2, RP11-351I24.3, RP11-407P2.1, GSTM5P1, PLEK, RPSAP31, RP3-417G15.1, RP11-1217F2.1, RPS7P11, RP6-204F4.2, CTD-2293H3.3, SNRPGP8, VDAC1P5,
RPL21P6, RPSAP28, RP11-423F24.3, NPM1P2, GFRAL, CTD-2122P11.1, RP11-629O4.1, RP11-359B20.1, RP3-514P16.1, RP11-459A10.1, FOXN3P1, RPL3P2, EIF2S3B, AP000593.5, RP4-673D20.6, CBFA2T3, RP11-241J12.3, RPL5P29, RP11-154D3.1, ATP5F1AP1, GRK6P1, MTRNR2L10, RP11-643G16.3, RPS3AP22, CCNQP3,
RIOK3P1, RPS7P6, RP11-347H15.2, RP11-215P8.1, RP5-836E8.1, KLF4, RP5-1068B5.1, HDC, RP11-666O2.5, AC097523.3, AC079112.1, RAP1BP1, RPS15AP25, TNFRSF1B, RPS4XP21, RPL36AP6, MTND5P10, RP11-557F20.2, VPS35P1, OR7A17, RPS23P7, TCP1P1, HAS1, RP11-28P17.3, HMGN2P22,
H3-5, PHB1P21, RPS4XP10, EXOC5P1, HIPK1, RAD23BP2, RPL21P13, NUCLEOLINP2, RPSAP11, PTP4A1P2, CNN2P10, RP11-307I14.2, XTBD1P1, EEF1A1P16, KCNA4, XXBAC-B444P24.10, PRKXP1, RP11-138H8.4, RP11-369G6.2, PAX5, RP11-252I13.1, RPS15AP9, RP3-426I6.2, AC010132.11, SPI1,
ATP5PBP7, RP11-352B15.5, RP11-185N2.1, GAPDHP44, RPL7AP38, RP4-580O19.2, EEF1A1P27, RP11-343B5.1, RPS4XP17, RP11-413E6.11, NLRP3, NF1P12, RPL37AP8, PABPC1P10, TARDBPP1, AC017079.3, RPL17P20, EEF1A1P17, RP11-402J7.2, TGIF1P1, GVINP2, USP9YP21, RPL10P1, PFN1P10, RP11-147K6.2,
HNRNPCP10, RP11-32B5.1, EIF3EP1, RP11-106D4.3, RP11-585F1.8, RPS16P9, RPL35P5, USP8P1, RP11-129H15.4, RP11-7D5.2, EEF1A1P7, AC069368.3, PFN1P1, RPS4XP6, RP11-697N18.1, RP4-803A2.1, NPM1P49, RP11-746M1.8, RP11-490K7.1, AC013470.6, CYCSP48, NUCKS1P1, PTBP1P, SULT1D1P, RPL17P51,
RPL30P2, AC108039.1, FBXO33, AC114755.4, RP11-538P18.1, CTC-398G3.2, EEF1A1P38, WDR82P2, HNRNPA1P18, RP11-110J1.2, RPL4P3, RPL24P4, RPL7P5, CTB-85P21.1, MTRNR2L13, EEF1B2P6, RP11-313E4.1, RP1-319M7.2, ACTG1P21, BTF3P7, RP11-204K16.1, PEBP1P2, AC139143.2, BRAFP1, AC068137.13,
FTH1P5, MTND5P29, RP11-388B24.4, RANP6, CTBP2P7, RP11-166J22.1, AC005795.1, TNRC6C, RP11-529G21.3, TMSB10P2, TUBB4BP7, RAP1AP, AC113404.1, SUCLA2P3, AC099535.4, TBCAP1, CTD-2061E19.1, KCTD9P2, RP3-406A7.1, RP1-182O16.1, RP11-51O6.1, MT1P3, RPL18P13, BET1P1, NFKBID,
RPL30P4, RP1-146I3.1, RP11-482L11.1, GPX1P1, UBBP1, BRD7P2, RP11-6F2.3, GAPDHP65, RP11-386M24.4, DNAJA1P5, NPM1P8, HLA-F, CALM1P2, MTCYBP5, HSPE1P9, BTF3P9, RPL29P24, PCNPP3, RP11-615I2.3, HCK, CTD-2282P23.1, RPL30P14, GGTLC2, AL121578.7, EIF5P1,
MTCYBP7, RP11-480I12.2, CAP1P2, RP11-2L13.1, AC004920.2, CTB-95D12.1, PRR13P4, COPS5P1, RP3-393P12.1, MTND3P19, CTB-23I7.2, PLA2G7, ST13P6, SNRPCP8, FTH1P2, ABCD1P5, UBBP4, RP6-29D12.3, RPS4XP20, PTGES3P1, ELL2P1, EEF1A1P12, NOTCH2P1, AC004899.3, RP11-829H16.2

Transcription factor: NR4A3 (nuclear receptor subfamily 4 group A member 3)
